Organism: Homo sapiens
Source: DSigDB
Evidence: ChEMBL activity

Targets (2):
- ATAD5 (ATPase family AAA domain containing 5): Potency 16360.1 nM
- NPC1 (NPC intracellular cholesterol transporter 1): Potency 3162.3 nM

Compound: Daidzin
